Organism: Gallus gallus
Source: Gene Ontology annotations
Aspect: biological process
Evidence codes: IBA biological aspect of ancestor; IEA electronic annotation

Genes annotated directly (4):
- CALM2 (calmodulin 2): involved in, IBA
- CALML3 (calmodulin like 3): involved in, IBA
- KCNMB1 (potassium calcium-activated channel subfamily M regulatory beta subunit 1): involved in, IBA
- RYR2 (ryanodine receptor 2): involved in, IEA

Genes annotated directly: involved in, IBA; IEA (4):
KCNMB4, CALM1, KCNMB2, CASR

GO term: detection of calcium ion
The series of events in which a calcium ion stimulus is received by a cell and converted into a molecular signal.
Identifier: GO:0005513
Synonyms: Ca2+ ion detection; calcium ion detection; calcium ion sensing; detection of Ca2+ ion
Parent terms: is a detection of chemical stimulus; is a response to calcium ion
